Set: ZNF705A human tf ARCHS4 coexpression
Species: Homo sapiens
Database: Enrichr library ARCHS4 TFs Coexp
Set type: genes whose expression correlates most with the named gene across public RNA-seq samples
Resource: http://amp.pharm.mssm.edu/archs4

Genes (299):
ABCB1, ABHD16A, AC004381.8, AC005779.2, AC010547.9, AC023908.1, AC025263.3, AC027682.1, AC068279.3, AC090958.5, AC092835.2, AC093724.2, AC097374.2, AC108938.5, AC130709.1, AC131097.4, AC213203.1, AC243587.1, ACKR5, ADAM20P1, AF011889.5, AGAP10P, AGAP13P, AGAP5, AK1,
AL365273.1, ALX3, ANKRD20A17P, ANKRD62P1, ANTXRL, ANTXRLP1, ATE1OSP, BEND3P1, BMS1P1, BMS1P2, BMS1P21, BMS1P3, BMS1P4, BMS1P7, BP-2171C21.2, BP-2189O9.2, C1QTNF9B, C3orf85, C5orf67, CCDC150P1, CCDC179, CCDC180, CCPG1, CD99P1, CDK3,
CDRT15, CEACAM20, CECR7, CEP164P1, CERS6, CH17-13I23.3, CH17-478G19.2, CHST4, CLSTN2, CR848007.2, CSPG4P10, CSPG4P11, CSPG4P13, CSPG4P5, CTB-25J19.1, CTD-2104P17.1, CTD-2285G11.1, CTD-2547E10.6, DCP1A, DEFB109A, DEFB109D, DNM1P51, DUXAP8, ENPP7P4, FAM90A1,
FAM91A1, FAM91A3P, FBXO27, FBXW10B, GLUD1P2, GLUD1P6, GOLGA8H, GOLGA8M, GPAA1P1, GRIP2, GS1-259H13.13, GS1-600G8.4, GXYLT1P4, H3-7, HAPSTR1, HCG22, HCG27, HCG9P5, HLA-L, HM190170.1, HMGN2P5, HNRNPCL3, HSFY2, IFITM4P, IFNWP19,
IGFBP7, INHCAP, KIAA0040, KIZ, KRT18P60, LA16C-306E5.2, LEUTX, LINC00674, LINC01347, LINC02881, LMAN1L, LMOD1, LRRC37A15P, MALL, MBD3L2, MBD3L3, MGAM2, MRPL35P3, MUC22, MYL9, NAA60, NBPF1, NBPF5P, NEURL4, NFATC3,
NUP210P3, OR2A1, OR2A20P, OR2A4, OR2A42, OR2A9P, OR2C3, OR6E1P, PARGP1, PCBP2, PDPK2P, PDXDC1, PDXDC2P, PDZK1P1, PFN1P3, PFN1P4, PFN1P6, PGBD4P3, PINK1, PKD1L3, POLDIP2, POLR1HASP, POM121L9P, PPP1R2, PPP1R2P1,
PPP2R2D, PRAMEF11, PRAMEF12, PRAMEF14, PRAMEF18, PRAMEF22, PRAMEF25, PRAMEF5, PRAMEF8, PRAMEF9, PRIM2, PRSS51, PRSS58, PTCHD3P1, RBBP4P2, REP15, RFPL1, RFPL4B, RHOXF1P1, RIOX1, RNASE4, RNF186, ROCK1P1, RP1-283E3.4, RP11-100G15.12,
RP11-106M3.2, RP11-111F5.5, RP11-119F19.4, RP11-119J18.1, RP11-1221G12.2, RP11-1223D19.1, RP11-1223D19.2, RP11-123K3.4, RP11-141C7.2, RP11-141C7.5, RP11-146B14.1, RP11-17M15.2, RP11-204M4.2, RP11-206L10.8, RP11-213G2.1, RP11-231C14.6, RP11-236F9.2, RP11-23J9.6, RP11-23J9.7, RP11-262H14.11, RP11-266K4.1, RP11-274B21.13, RP11-291L22.9, RP11-294C11.11, RP11-295P9.13,
RP11-303G3.6, RP11-308D16.2, RP11-340E6.1, RP11-343C2.7, RP11-343C2.9, RP11-369J21.13, RP11-381O7.3, RP11-382B18.5, RP11-392E22.5, RP11-403I13.9, RP11-403P17.5, RP11-409K20.7, RP11-43F13.1, RP11-453E17.3, RP11-456N14.6, RP11-458D21.5, RP11-495P10.10, RP11-505K9.4, RP11-508N22.9, RP11-50E11.2, RP11-553K23.2, RP11-554D14.4, RP11-574E24.3, RP11-574M7.1, RP11-64D22.5,
RP11-697N18.3, RP11-69H7.2, RP11-726G1.1, RP11-73B2.6, RP11-755J8.1, RP11-763B22.3, RP11-77K12.5, RP11-815J4.6, RP11-84A14.6, RP11-885B4.2, RP11-903H12.5, RP11-96C23.11, RP13-33H18.1, RP3-465N24.5, RP4-614O4.11, RP5-1173I20.1, RP5-937E21.8, RPL23AP1, RSU1P3, SCAMP1, SDHAP1, SEC16B, SEPTIN14P19, SIGLEC16, SLC30A5,
SMIM2, SMURF2P1, SNX18P26, SPDYE18, SPTLC1P1, SSPN, ST3GAL1P1, STPG4, STRIP1, SUGT1P1, SULT1A3, SULT1A4, SVIL2P, SYNJ2BP-COX16, SYNM, TAOK1, TBC1D26, TBC1D3B, TEX21P, TMEM139, TP53TG3D, TRIM43, TRIM43B, TRIM53AP, TRIOBP,
TUBA3D, UBE2L2, UBE2Q2P6, UBXN8, ULK4P2, VPS11, WFIKKN2, XX-FW81066F1.2, XXBAC-BPG181B23.6, XXBAC-BPG32J3.20, YTHDF3, ZBTB45P1, ZBTB45P2, ZFP92, ZNF512, ZNF518A, ZNF682, ZNF705D, ZNF705EP, ZNF705G, ZNF735, ZNRF2P2, ZP3RP, ZSCAN4
